Organism: Homo sapiens
Source: DisGeNET, all sources
Class: Congenital Abnormality

Score 0.1 to 0.3 (6):
- NEK1 (NIMA related kinase 1)
- IFT172 (intraflagellar transport 172)
- DYNC2I1 (dynein 2 intermediate chain 1)
- WDR35 (WD repeat domain 35)
- WDR19 (WD repeat domain 19)
- DYNC2I2 (dynein 2 intermediate chain 2)

Disease: Thoracic dysplasia
UMLS: C1406921
